Organism: Dictyostelium discoideum
Source: Gene Ontology annotations
Aspect: cellular component
Evidence codes: IBA biological aspect of ancestor; IEA electronic annotation

Genes annotated directly (2):
- orcC: part of, IEA; IBA
- orcF: part of, IEA; IBA

Genes annotated directly: part of, IBA (4):
orcA, orcB, orcD, orcE

GO term: nuclear origin of replication recognition complex
A multisubunit complex that is located at the replication origins of a chromosome in the nucleus.
Identifier: GO:0005664
Synonyms: eukaryotic ORC; nuclear ORC
Parent terms: is a origin recognition complex; is a nuclear protein-containing complex; part of nuclear chromosome
